# RP11-44F14.11

Organism: Homo sapiens
Source: miEAA, NPInter precursor

microRNAs (6):
hsa-mir-150 hsa-mir-181c hsa-mir-181d hsa-mir-32 hsa-mir-320a hsa-mir-6807
